Disease: Sezary Syndrome
Species: Homo sapiens
Database: DisGeNET, all sources
UMLS: C0036920
Class: Neoplastic Process

Score 0.3 or more (27):
TNFRSF1B, CCR4, TP53, PLCG1, CD28, CDKN2A, PTEN, ZEB1, ARID1A, IL32, BRAF, CDKN1B, CHD3, CREBBP, CTLA4, DNMT3A, IL2RG, PRKG1, MAPK1, RB1, RPS6KA1, SMARCA4, KMT2D, TET2, KMT2C,
BRD9, CARD11

Score 0.1 to 0.3 (2):
- TRBV20OR9-2 (T cell receptor beta variable 20/OR9-2 (non-functional))
- BCL10 (BCL10 immune signaling adaptor)

Score below 0.1, mostly text-mined (167):
TNFRSF8 KIR3DL2 DPP4 IL2 PLS3 IL4 TOX CCR10 IL7 IL10 IL17A PTPN6 STAT3 TNF TWIST1 FOXP3 TSPYL2 LINC02605 AKT1 BCR RUNX3 CDKN2B EPHA4 IFNG IL5
JAK3 JUNB PIK3CA SATB1 STAT5A STAT5B TRB TNFAIP3 CDR3 NR0B2 CD164 KLRK1 TRBV16 TRBV7-9 TRBC1 IL22 AHI1 IL21 NAV3 FCRL3 MIR21 MIR486-1 ABL1 PARP1 BIN1
ANXA5 FAS ARRB2 ATM CCND1 CBL CD4 CD40 CD40LG CD44 CD47 CDO1 CCR7 CNC2 CTSB ERBB2 FGFR1 GATA3 GATA6 HELLS HHEX HLA-DQB1 HLA-G HRAS IKBKB
CXCL8 IL13 IL15 CXCL10 JAK2 JUND KIR2DL1 KIR2DL3 KRAS LBR LCK MDM2 MTAP MYBL2 MYC MYCL NFKB1 NKG7 NRAS NTRK1 PAK1 PAM PIK3CB PIK3CD PIK3CG
PPP1R1A PRKAR1A RAF1 RAG2 RRBP1 CCL5 CCL17 CCL19 CCL21 SDC4 SELL SELPLG SLC8A1 SMARCA1 SMARCB1 SOAT1 STAT4 TAC1 TCF3 TRA TGFB1 TGFBR2 THBS1 TNFRSF1A CRISP2
ZNF217 TNFSF11 TNFSF10 TNFRSF10B IL18R1 IER3 ARHGEF7 SOCS3 NCR1 EBI3 CXCL13 LILRB1 PDCD10 NEDD4L CADM1 POT1 DNM3 TRAV29DV5 TRAJ60 TRAC TBX21 IL21R ASCC1 IL23A RTEL1
SLFN12 MYDGF KLHL42 IL25 HM13 SPZ1 IL17F CMTM2 TIGIT PRSS55 IL31 MIR155 MIR214 MIR223 MIR342 KLRC4-KLRK1 H3P40
